Organism: Macaca mulatta
Source: Gene Ontology annotations
Aspect: biological process
Evidence codes: IEA electronic annotation

Genes annotated directly (3):
- OR4E2 (olfactory receptor family 4 subfamily E member 2): involved in, IEA
- LOC720269: involved in, IEA
- OR5AN1 (olfactory receptor, family 5, subfamily AN, member 1): involved in, IEA

Further genes annotated to more specific terms (271):
A0A1D5Q289 A0A1D5Q4A5 A0A1D5QEI1 A0A1D5QVG6 A0A5F7Z9C8 A0A5F7ZG07 A0A5F7ZIE0 A0A5F7ZIF0 A0A5F7ZTW3 A0A5F7ZXW8 A0A5F8A3M1 A0A5F8A8T6 A0A5F8AEG2 A0A5F8AKY3 A0A5F8ALS8 AZGP1 CA6 F6SJW8 F7FTR7 F7GI60 FFAR4 GNAT2 LOC100423708 LOC100424541 LOC100425229
LOC100425791 LOC100425929 LOC100426243 LOC100426495 LOC100426844 LOC100427103 LOC100428218 LOC100429300 LOC100429367 LOC100429465 LOC100430416 LOC100430927 LOC106992372 LOC106992648 LOC106992789 LOC106993230 LOC106993236 LOC106993357 LOC106993363 LOC106993371 LOC106995331 LOC106995347 LOC106995615 LOC106995866 LOC106997573
LOC106997720 LOC106997833 LOC106999319 LOC107000885 LOC114672145 LOC114672148 LOC114674081 LOC114674105 LOC114674167 LOC114677618 LOC114679271 LOC693513 LOC693643 LOC693777 LOC693892 LOC694161 LOC694380 LOC694505 LOC694543 LOC695014 LOC695187 LOC695321 LOC696462 LOC696485 LOC696703
LOC697422 LOC697549 LOC697706 LOC697921 LOC698499 LOC698781 LOC698909 LOC699060 LOC699289 LOC699564 LOC699905 LOC699926 LOC700277 LOC702145 LOC702940 LOC703304 LOC703727 LOC704388 LOC705325 LOC705521 LOC705681 LOC705993 LOC706213 LOC706331 LOC706439
LOC706443 LOC706668 LOC706880 LOC707004 LOC707322 LOC707611 LOC707644 LOC708042 LOC708317 LOC708343 LOC708440 LOC708663 LOC708692 LOC709025 LOC709157 LOC709256 LOC709264 LOC709324 LOC709401 LOC709651 LOC710167 LOC710506 LOC712235 LOC712843 LOC713108
LOC713323 LOC713474 LOC713982 LOC714875 LOC715023 LOC715199 LOC715342 LOC715627 LOC715628 LOC715653 LOC715976 LOC716444 LOC716482 LOC717274 LOC717598 LOC718423 LOC718437 LOC718452 LOC719071 LOC719179 LOC719279 LOC719896 LOC719903 LOC719922 LOC719948
LOC719964 LOC719970 LOC721403 LOC721435 LOC721445 LOC721914 LOC722007 LOC723064 LPO OR10A4 OR10A6 OR10A7 OR10G7 OR10G9 OR10P1 OR10Q1 OR12D2 OR12D3 OR13A1 OR13C8 OR14J1 OR1F1 OR1I1 OR1M1 OR1Q1
OR1S1 OR2A1 OR2A2 OR2A25 OR2AG2 OR2AT4 OR2B3 OR2D3 OR2F1 OR2H2 OR2J3 OR2W1 OR2Y1 OR4A47 OR4D11 OR4D2 OR4D5 OR4D6 OR4D9 OR4F15 OR4F6 OR4K1 OR4K13 OR4K17 OR4K2
OR4K5 OR4M1 OR4N2 OR4N4 OR4N5 OR4Q3 OR4S2 OR51A4 OR51B5 OR51E2 OR51G2 OR51M1 OR51S1 OR52I2 OR52M1 OR52N4 OR52W1 OR5AP2 OR5D14 OR5F1 OR5I1 OR5K1 OR5L1 OR5M9 OR5V1
OR6C4 OR6M1 OR6N1 OR6X1 OR7C1 OR7C2 OR7D4 OR7E24 OR8B4 OR8B8 OR8G5 OR8H3 OR8I2 OR8K1 OR9I1 PIGR PIP PKD2L1 RTP1 RTP2 RTP3 RTP4 RTP5 SLC24A4 TAS1R2
TAS1R3 TAS2R1 TAS2R10 TAS2R13 TAS2R14 TAS2R16 TAS2R3 TAS2R38 TAS2R39 TAS2R4 TAS2R40 TAS2R41 TAS2R42 TAS2R46 TAS2R5 TAS2R60 TAS2R7 TAS2R8 TAS2R9 TRPA1 ZNF319

GO term: detection of chemical stimulus involved in sensory perception
The series of events in which a chemical stimulus is received and converted into a molecular signal as part of sensory perception.
Identifier: GO:0050907
Synonyms: sensory detection of chemical stimulus; sensory detection of chemical stimulus during sensory perception; sensory perception, sensory detection of chemical stimulus; sensory perception, sensory transduction of chemical stimulus; sensory transduction of chemical stimulus; sensory transduction of chemical stimulus during sensory perception
Parent terms: is a detection of chemical stimulus; is a detection of stimulus involved in sensory perception; part of sensory perception of chemical stimulus
Child terms with annotated genes: detection of chemical stimulus involved in sensory perception of smell (234); detection of chemical stimulus involved in sensory perception of taste (39); detection of chemical stimulus involved in sensory perception of pain (1)
